Set: rpl5
Species: Homo sapiens
Database: Harmonizome dataset GeneRIF Biological Term Annotations
Description: ribosomal protein L5. Ribosomes, the organelles that catalyze protein synthesis, consist of a small 40S subunit and a large 60S subunit. Together these subunits are composed of 4 RNA species and approximately 80 structurally distinct proteins. This gene encodes a ribosomal protein that is a component of the 60S subunit. The protein belongs to the L18P family of ribosomal proteins. It is located in the cytoplasm. The protein binds 5S rRNA to form a stable complex called the 5S ribonucleoprotein particle (RNP), which is necessary for the transport of nonribosome-associated cytoplasmic 5S rRNA to the nucleolus for assembly into ribosomes. The protein interacts specifically with the beta subunit of casein kinase II. Variable expression of this gene in colorectal cancers compared to adjacent normal tissues has been observed, although no correlation between the level of expression and the severity of the disease has been found. This gene is co-transcribed with the small nucleolar RNA gene U21, which is located in its fifth intron. As is typical for genes encoding ribosomal proteins, there are multiple processed pseudogenes of this gene dispersed through the genome. [provided by RefSeq, Jul 2008] (NCBI Entrez Gene Database, 6125)
Set type: biological term
Association: gene-biological term associations from literature-supported statements describing functions of genes
Measurement: association by literature curation

Genes (11):
- AGO2 (argonaute RISC catalytic component 2)
- MYC (MYC proto-oncogene, bHLH transcription factor)
- RPL10 (ribosomal protein L10)
- RPL11 (ribosomal protein L11)
- RPL26 (ribosomal protein L26)
- RPL35A (ribosomal protein L35a)
- RPL5 (ribosomal protein L5)
- RPS17 (ribosomal protein S17)
- RPS19 (ribosomal protein S19)
- TARBP2 (TARBP2 subunit of RISC loading complex)
- TP53 (tumor protein p53)
